Disease: spermatogenic failure 5
Species: Homo sapiens
Database: GenCC gene-disease validity submissions
Identifier: MONDO:0009461

Genes (9):
- AKAP3 (A-kinase anchoring protein 3): supportive (autosomal recessive, Orphanet) PMID:35228300
- ARMC12 (armadillo repeat containing 12): supportive (autosomal recessive, Orphanet) PMID:35534203
- AURKC (aurora kinase C): strong (autosomal recessive, Ambry Genetics); strong (autosomal recessive, Labcorp Genetics (formerly Invitae)) PMID:251468 PMID:17192404; strong (autosomal recessive, Laboratory for Molecular Medicine); supportive (autosomal recessive, Orphanet) PMID:17435757 PMID:21733974; 2 more
- CFAP47 (cilia and flagella associated protein 47): supportive (autosomal recessive, Orphanet) PMID:33472045
- CFAP61 (cilia and flagella associated protein 61): supportive (autosomal recessive, Orphanet) PMID:35387802
- DNAH10 (dynein axonemal heavy chain 10): supportive (autosomal recessive, Orphanet) PMID:34237282
- DNAH8 (dynein axonemal heavy chain 8): moderate (autosomal recessive, Franklin by Genoox) PMID:32619401
- DNHD1 (dynein heavy chain domain 1): supportive (autosomal recessive, Orphanet) PMID:34932939
- IFT74 (intraflagellar transport 74): supportive (autosomal recessive, Orphanet) PMID:33689014
